Organism: Homo sapiens
Source: Enrichr library Cancer Cell Line Encyclopedia
Set type: genes highly expressed in a cancer cell line relative to other lines
Resource: https://portals.broadinstitute.org/ccle/home

Genes (128):
DAW1 CPA3 AGTR1 TRIM58 GABRA3 NEURL1 LOH12CR2 NPTX1 PTPRR FAM218A PGM5-AS1 MAP1LC3C LINC01465 GFRA1 ZNF354C ANO2 SCAF1 CCDC148 KRT33B HOOK3 ARL1 ABI3BP PEG3 DDHD2 RGS7BP
ANK1 CUL4B FLT3LG L1TD1 PIP4K2C MPP7 MYPN WNT16 CCDC190 LHX9 RNF180 CNOT2 NOSIP OXTR NEXN-AS1 FGF12 FGF1 PCDH15 CATSPERB RUFY2 RAD18 CTDSP2 RGS7 LOC100506929 MED14
AGAP2-AS1 LOC152742 SERPINB7 ZNF549 ZNF135 DNAH7 FNTA LOC100505851 FSTL5 PRR16 ZNF385B KISS1 TMEM40 PSG1 CTNND2 CCT2 PSG9 ST7-AS1 DTX3 PSG2 CCN5 GOLGA7 LINC01023 ATP23 EPG5
OS9 SOCS3 METTL1 LOC255512 TMEM88 LOC344595 PCDHGB5 CSDC2 UTP20 CDH10 DIO2 FRS2 SFRP1 PLCXD3 CCDC89 LOC100507493 TSFM MGAM LETM2 NPAS3 CPLANE1 KCNE1 ODAD2 SVEP1 HTR7P1
YEATS4 CCK FIGN NSD3 PSG4 NLRP10 BAG4 PSG3 LOC728024 EEF1AKMT3 PSG5 LOC283104 PP12719 ZNF835 CCDC85A DCTN2 CDK4 KRT34 TEAD2 PSG11 IRF3 TSPAN31 FAM43B MKX GINS4
SEMA3E PICSAR PLP1

Gene list: CAL120 BREAST
